Phenotype: Abnormal tongue physiology
Species: Homo sapiens
Database: Human Phenotype Ontology gene annotations
Description: Any functional anomaly of the tongue.
Identifier: HP:0030810
Parent terms: is a Abnormality of the tongue; is a Abnormal oral physiology
Child terms with annotated genes: Movement abnormality of the tongue (19); Abnormality of taste sensation (7); Tongue fasciculations (73); Tongue pain (1)

Genes with this phenotype in their diseases (1):
- SYNGAP1 (synaptic Ras GTPase activating protein 1): SYNGAP1-related developmental and epileptic encephalopathy (ORPHA:544254, occasional)

Further genes annotated to more specific terms (98):
- ABCD3 (ATP binding cassette subfamily D member 3)
- ADPRS (ADP-ribosylserine hydrolase)
- AGTPBP1 (ATP/GTP binding carboxypeptidase 1)
- AIFM1 (apoptosis inducing factor mitochondria associated 1)
- ALS2 (alsin Rho guanine nucleotide exchange factor ALS2)
- ANG (angiogenin)
- ANXA11 (annexin A11)
- ASAH1 (N-acylsphingosine amidohydrolase 1)
- ATP11A (ATPase phospholipid transporting 11A)
- ATP13A2 (ATPase cation transporting 13A2)
- ATP1A2 (ATPase Na+/K+ transporting subunit alpha 2)
- ATXN2 (ataxin 2)
- CACNA1A (calcium voltage-gated channel subunit alpha1 A)
- CCNF (cyclin F)
- CFAP410 (cilia and flagella associated protein 410)
- CHCHD10 (coiled-coil-helix-coiled-coil-helix domain containing 10)
- CHMP2B (charged multivesicular body protein 2B)
- DAO (D-amino acid oxidase)
- DCTN1 (dynactin subunit 1)
- EDN1 (endothelin 1)
- EGR2 (early growth response 2)
- ELP1 (elongator acetyltransferase complex subunit 1)
- ERBB4 (erb-b2 receptor tyrosine kinase 4)
- EXOSC3 (exosome component 3)
- EXOSC8 (exosome component 8)
- EXOSC9 (exosome component 9)
- FIG4 (FIG4 phosphoinositide 5-phosphatase)
- FRAS1 (Fraser extracellular matrix complex subunit 1)
- FUS (FUS DNA/RNA binding protein)
- FXR1 (FMR1 autosomal homolog 1)
- GAA (alpha glucosidase)
- GIPC1 (GIPC PDZ domain containing family member 1)
- GLE1 (GLE1 RNA export mediator)
- GLT8D1 (glycosyltransferase 8 domain containing 1)
- GNAI3 (G protein subunit alpha i3)
- HIVEP2 (HIVEP zinc finger 2)
- HNRNPA1 (heterogeneous nuclear ribonucleoprotein A1)
- KCNK9 (potassium two pore domain channel subfamily K member 9)
- KIF1A (kinesin family member 1A)
- LGI3 (leucine rich repeat LGI family member 3)
- LRP12 (LDL receptor related protein 12)
- MATR3 (matrin 3)
- MEGF10 (multiple EGF like domains 10)
- MPZ (myelin protein zero)
- MTPAP (mitochondrial poly(A) polymerase)
- NDC1 (NDC1 transmembrane nucleoporin)
- NDUFS4 (NADH:ubiquinone oxidoreductase subunit S4)
- NEFH (neurofilament heavy chain)
- NEK1 (NIMA related kinase 1)
- NOP56 (NOP56 ribonucleoprotein)
- NOTCH2NLC (notch 2 N-terminal like C)
- NTRK1 (neurotrophic receptor tyrosine kinase 1)
- NUTM2B-AS1 (NUTM2B antisense RNA 1)
- OPTN (optineurin)
- PABPN1 (poly(A) binding protein nuclear 1)
- PFN1 (profilin 1)
- PLCB4 (phospholipase C beta 4)
- PMP22 (peripheral myelin protein 22)
- POLG (DNA polymerase gamma, catalytic subunit)
- PRPH (peripherin)
- PRRT2 (proline rich transmembrane protein 2)
- PRUNE1 (prune exopolyphosphatase 1)
- PRX (periaxin)
- RETREG1 (reticulophagy regulator 1)
- RILPL1 (Rab interacting lysosomal protein like 1)
- RMND1 (required for meiotic nuclear division 1 homolog)
- SBF2 (SET binding factor 2)
- SCN1A (sodium voltage-gated channel alpha subunit 1)
- SCN9A (sodium voltage-gated channel alpha subunit 9)
- SH3TC2 (SH3 domain and tetratricopeptide repeats 2)
- SLC25A21 (solute carrier family 25 member 21)
- SLC25A46 (solute carrier family 25 member 46)
- SLC39A4 (solute carrier family 39 member 4)
- SLC52A2 (solute carrier family 52 member 2)
- SLC52A3 (solute carrier family 52 member 3)
- SMN1 (survival of motor neuron 1, telomeric)
- SMN2 (survival of motor neuron 2, centromeric)
- SOD1 (superoxide dismutase 1)
- SPTLC1 (serine palmitoyltransferase long chain base subunit 1)
- SQSTM1 (sequestosome 1)
- SYT2 (synaptotagmin 2)
- TAF15 (TATA-box binding protein associated factor 15)
- TARDBP (TAR DNA binding protein)
- TBCD (tubulin folding cofactor D)
- TBK1 (TANK binding kinase 1)
- TOE1 (target of EGR1, exonuclease)
- TRANK1 (tetratricopeptide repeat and ankyrin repeat containing 1)
- TREM2 (triggering receptor expressed on myeloid cells 2)
- TSPYL1 (TSPY like 1)
- TUBB4A (tubulin beta 4A class IVa)
- UBA1 (ubiquitin like modifier activating enzyme 1)
- UBQLN2 (ubiquilin 2)
- UNC13A (unc-13 homolog A)
- VAPB (VAMP associated protein B and C)
- VCP (valosin containing protein)
- VRK1 (VRK serine/threonine kinase 1)
- VWA1 (von Willebrand factor A domain containing 1)
- WNK1 (WNK lysine deficient protein kinase 1)
